# nose development

Organism: Homo sapiens
Source: Harmonizome dataset GO Biological Process Annotations 2025
Set type: biological process
Association: gene-biological process associations from curated gene annotations
Measurement: association by literature curation

The process whose specific outcome is the progression of the nose over time, from its formation to the mature structure. The nose is the specialized structure of the face that serves as the organ of the sense of smell and as part of the respiratory system. Includes the nasi externus (external nose) and cavitas nasi (nasal cavity). (Gene Ontology, GO_0043584)

Genes (8):
- CHD7 (chromodomain helicase DNA binding protein 7)
- GLI3 (GLI family zinc finger 3)
- MSX1 (msh homeobox 1)
- PROX1 (prospero homeobox 1)
- SIX4 (SIX homeobox 4)
- SKI (SKI proto-oncogene)
- SMCHD1 (structural maintenance of chromosomes flexible hinge domain containing 1)
- STRA6 (signaling receptor and transporter of retinol STRA6)

Link: http://amigo.geneontology.org/amigo/term/GO:0043584
